microRNA set: PRKACA
Species: Homo sapiens
Database: miEAA, miRTarBase mature

microRNAs (5):
- hsa-miR-196b-5p
- hsa-miR-22-3p
- hsa-miR-331-3p
- hsa-miR-365a-3p
- hsa-miR-744-5p
